# Cyclin A2-CDK2 complex

Organism: Homo sapiens
Source: Enrichr library Jensen COMPARTMENTS
Set type: proteins located in a subcellular compartment
Resource: http://compartments.jensenlab.org/

Genes (12):
- BTRC (beta-transducin repeat containing E3 ubiquitin protein ligase)
- CCNA2 (cyclin A2)
- CCNB1 (cyclin B1)
- CDC20 (cell division cycle 20)
- CDC6 (cell division cycle 6)
- CDK1 (cyclin dependent kinase 1)
- CDK2 (cyclin dependent kinase 2)
- FBXO5 (F-box protein 5)
- GMNN (geminin DNA replication inhibitor)
- H2BC21 (H2B clustered histone 21)
- PLK1 (polo like kinase 1)
- RB1 (RB transcriptional corepressor 1)
